Gene set: tadpole
Species: Homo sapiens
Database: Harmonizome dataset TISSUES Text-mining Tissue Protein Expression Evidence Scores
Description: A larval amphibian; specifically: a frog or toad larva that has a rounded body with a long tail bordered by fins and external gills soon replaced by internal gills and that undergoes a metamorphosis to the adult. (BRENDA Tissue and Enzyme Source Ontology, BTO_0001347)
Set type: tissue
Association: protein-tissue associations from automated text-mining of biomedical literature
Measurement: association by text-mining

Genes (304):
TXNRD2, PIGY, THRB, MMP11, TECTA, THRSP, KLF9, PRL, TSHB, DIO2, DIO3, RHO, SP5, ZNF112, NOG, TTR, ACHE, FRG1, ELAPOR2, CORT, SHROOM4, CHRD, DDX4, CRH, OTC,
THRA, DMRT1, FOXN3, CAT, BMP4, POMC, ELAPOR1, MNX1, TBX6, ING2, FOXR1, PPFIBP1, BCHE, IYD, SHH, GTPBP2, FOXB2, FOXN4, CRYBB1, KRT81, TIMM50, ING3, STT3A, FOXN2, CCDC112,
NEFM, GRIP2, MSX1, NPM3, DEGS2, TYR, XCL2, HSPA4, EBNA1BP2, PDE6B, TRDN, CRYGS, KAZN, OTOG, NKX6-3, NRN1, ZFP64, DHRS3, RFX6, NRL, MYO1D, DRG2, FTH1, MYH6, AGR3,
ESYT1, PAX6, PROX1, SHROOM2, RAB32, RICTOR, FRY, ING1, HSBP1, HOXA11, FGF8, FGF1, ING5, HOXA13, OTX2, SEC23A, RBMXL1, KCTD15, ADSL, GSTA3, GSTA4, GSTA2, HSD3B1, GSTA1, TREH,
PCNA, THBS4, MMP19, PTF1A, NOTCH1, LRRN1, SHROOM3, REM2, BDNF, ROR2, MYOD1, FBRS, MGAM, GUSB, ACTC1, ALB, RBMX, SOD2, WNT3, ASS1, FOXB1, MUSTN1, NKX6-2, RXRG, ESR1,
PFKFB4, DAO, DNAH8, LINC00207, WNT2B, NPTX1, UCN3, GCOM1, OLIG3, PRPF19, VAX2, FTL, MYO1B, KRT86, UCN2, ADCYAP1R1, PTDSS2, GSS, TMX1, TPM1, H3-7, CPEB1, PRPH2, PAPSS2, H3-3A,
H3-3B, GNRH1, HLA-B, ARG2, SOX2, NEFH, VAX1, FN1, C12orf57, PFKFB1, SMARCE1, MYEF2, LIG1, THBS3, NKX2-1, VSX2, GLYAT, SOX3, GSR, SLC2A3, DAAM1, GRP, ZBTB20, ACP3, NCOR1,
WNT1, TRH, PCBP2, NMT1, PAPSS1, BCOR, TENM1, MARK3, NR2E1, LDLRAD4, RTN1, WDR5, NR5A1, GH1, SOX13, FERMT1, PKM, FGF2, EOMES, UCN, PGRMC2, SCNN1A, NR3C1, KCNB2, FOXD2,
BUB3, DDX19B, ARX, FGF10, CTSD, CRX, TAC1, SCG3, CSNK2B, PAX3, PGC, KCNK18, CDK8, ALPP, ADCYAP1, ZFP36L1, DKK1, MYF5, XYLT1, H1-2, H1-0, CCNC, TH, LBX1, EEF1A1P6,
TUBA1A, PFKFB2, SOX17, MCM8, ZIC3, INS, XPA, AQP6, EIF4G2, NEUROD1, SOX9, FERMT3, UBIAD1, BARX1, B3GAT1, TSPAN8, TBX20, UMOD, COL1A2, DNASE1L3, TBX4, PCK2, WNT8B, AR, MIER1,
LORICRIN, AGO2, CKAP5, PCK1, NPY, CLOCK, G6PC1, DPYSL3, ACTG1, AHRR, FOXL2, FGF20, XCL1, COPS2, EPHB3, FZD5, FSHR, ELAVL4, GPX5, MMP1, DNAH5, GPX4, FZD9, CNOT1, PPL,
SIN3A, GRIN2A, SAR1A, TMBIM4, NCOA3, GPX1, KMT2B, CHRNA4, HNMT, TPRG1L, CTNNB1, BMP2, EEF1A1, MMP2, CLIC1, CTBP1, NDUFB11, MYL3, TG, CASP3, SOX18, PAX8, SKI, ZFP36, PSAT1,
FHL1, CTSE, HTR3A, GIPC1
